# substrate-dependent cell migration

Organism: Homo sapiens
Source: Gene Ontology annotations
Aspect: biological process
Evidence codes: IEA electronic annotation; IMP mutant phenotype; ISS sequence or structural similarity; TAS traceable author statement

The orderly movement of a cell from one site to another along a substrate such as the extracellular matrix; the migrating cell forms a protrusion that attaches to the substrate.

Genes annotated directly (5):
- ANKS1A (ankyrin repeat and sterile alpha motif domain containing 1A): involved in, ISS; IEA
- VEGFC (vascular endothelial growth factor C): involved in, TAS PMID:8617204
- ITGA11 (integrin subunit alpha 11): involved in, IMP (occurs in myoblast) PMID:11518510; IEA
- EPHA8 (EPH receptor A8): involved in, ISS; IEA
- ITGA2 (integrin subunit alpha 2): involved in, IMP (occurs in myoblast) PMID:11518510

Further genes annotated to more specific terms (11):
SHTN1, SDCBP, NTN1, P2RY12, NRP1, PTPRC, ITGB1BP1, CD2AP, SLIT2, OPHN1, ROBO1

Identifier: GO:0006929
Synonyms: substrate-bound cell migration
Parent terms: is a cell migration
Child terms with annotated genes: substrate-dependent cell migration, cell extension (7); negative regulation of cell adhesion involved in substrate-bound cell migration (2); substrate-dependent cerebral cortex tangential migration (2)
